Gene list: positive regulation of fatty acid metabolic process
Species: Homo sapiens
Database: Harmonizome dataset GO Biological Process Annotations
Description: Any process that activates or increases the frequency, rate or extent of the chemical reactions and pathways involving fatty acids. (Gene Ontology, GO_0045923)
Link: http://amigo.geneontology.org/amigo/term/GO:0045923
Set type: biological process
Association: gene-biological process associations from curated gene annotations
Measurement: association by literature curation

Genes (28):
ABCD2 ADIPOQ AGT AKT2 ANXA1 APOA1 APOA5 APOC2 AVP AVPR1A C1QTNF2 CPT1A FABP1 GHSR IRS1 IRS2 MAPK9 MID1IP1 MLXIPL MLYCD NR1H2 NR1H3 PLIN5 PPARA PPARG
PPARGC1A PTGS2 TWIST1
